Curated Gene Ontology annotations of one organism
Evidence codes: ISS sequence or structural similarity

mitochondrial inner membrane (cellular component, GO:0005743)
- MT-CYB (Cytochrome b): located in, ISS

Organism: Spermophilus relictus
